ZNF474 (zinc finger protein 474)
Homo sapiens, ChEA3 tissue library, pancreas

Content: genes co-expressed with the factor in samples of this tissue

Co-expressed genes (300):
CFAP126, SLC9C2, ZBBX, KRTAP13-1, MIX23P1, EIF4E2P2, SALL4P5, RP11-812D23.1, RP11-3J11.1, RP11-312B18.1, RP1-90J20.14, PUDPP3, RP5-1068H6.1, KRTAP23-1, RP11-337C18.4, CTD-2552B11.3, OR13D1, RARRES2P8, OR6C76, TAF13P2, TXNDC8, LARP7P2, RP11-534P19.1, RP3-323K23.3, CTC-429C10.7,
RP11-208G20.3, CTC-523E23.10, CTD-2272G21.3, CH17-38B12.4, RP11-93M12.1, RP11-972P1.8, OSTCP6, PRR13P3, AC245015.1, DDX4, RP11-5P18.3, PES1P2, CCNJP2, CLCP2, OR5BE1P, CTB-16J4.1, NECAP1P2, FMR1NB, RP1-8B22.2, RP11-684B2.3, RP11-163O19.16, MTND1P16, RP11-11M20.2, HMGB1P16, TSSK1B,
RP11-556O9.3, TRGVB, SPAG11B, RP11-757C15.4, AC015922.7, EDDM3A, AL049758.2, HSD17B7P1, RP3-399J4.2, CTB-113I20.1, AC087392.1, MCCD1P2, PHB1P1, CBY3, MTND6P6, SUCLA2P3, PHB1P7, RP11-478C1.8, ENPP7P5, CDC42P4, AL138706.1, RPL12P11, RBMS2P1, RPL17P1, RP11-586E1.1,
RP11-480N24.4, TSHB, RP5-1059H15.1, FOXI1, SEPTIN7P6, VN1R107P, LRRN3, CUL4AP1, GRIK1, TRIM51, RP11-549B18.3, CTD-2126E3.5, GARIN6, CTD-2319I12.3, RP11-14I17.1, RPL23AP91, TRIM53BP, CTD-2525I3.8, MTCO1P35, RP11-626K17.5, RP1-95L4.3, MAGEB18, AC018463.4, RPL39P38, MMP20,
AC104650.1, MTND5P16, RP11-479O9.3, OR52I2, GABRQ, RP11-115C21.4, CTD-3193K9.1, CXCL8, RP5-988G15.1, XTBD1P1, AC144568.4, RP1-85D24.3, KCTD9P1, CHRNB3, RP11-172F4.2, PDHA1P1, CCL3L3, RP11-471L13.3, RP11-29B11.5, OR6M1, RP11-79L9.2, RPL13AP23, RP11-79C6.1, CASKP1, HMGB1P17,
RP11-357G3.2, RP11-290D2.5, RP11-223J15.2, RP11-467J12.2, RP11-532F6.2, RPSAP6, DRC1, SEPTIN4, CLTRN, AL022344.2, RP11-517B11.6, S100G, RP11-401N16.2, FNDC9, KRTAP13-2, RP11-757G14.3, RP11-478C6.2, DPY19L2P4, RPS26P13, RP3-393P12.1, RP1-121G13.3, AC090804.1, RP11-40C6.2, JHY, AC004754.3,
IGKV1-12, MIX23P3, KCTD9P4, AC067945.3, CRISPLD1, DPRXP5, RP11-360D2.2, MCCD1, CLDN22, RPL21P121, RPL7AP26, NXF2, SRP68P3, CTBP2P8, RP11-156P1.2, CIMAP3, KRT18P26, MEIOSIN, ATP5MFP1, RANP8, DNAI3, CFAP77, WBP2P1, SRP72P2, SPATS1,
KB-1517D11.2, RPL7L1P1, UOX, PHB1P12, RP13-401N8.3, RP11-166O4.4, AC016582.2, HMGN2P11, MRPL53P1, TTLL8, RP11-142L1.3, RP11-493G17.4, CST5, NEUROG1, RPL29P3, AC006539.6, RP11-320P11.1, PPIAP16, CD83, LRRC70, HIGD1AP12, RP11-147L13.7, VEGFD, SBK2, AC069063.1,
RP13-395E19.4, SETP6, KLHL32, KCTD8, TPT1P5, C6orf118, RP11-555K12.1, MAP3K19, CD300C, HMSD, AC005740.4, VPS26BP1, RP11-278C7.1, TCP10L, DEPTOR, RPS15AP6, SULT6B1, ANKRD66, ZNF962P, AC020983.5, EIF4E1B, HSFY3P, PKD2L1, USP50, IGKV1D-17,
CIMAP1C, RP11-739N20.3, RP11-574M7.1, C5orf58, UGT2B26P, CCL3, CAPSL, MRPS15P1, RP11-727F15.14, FAM216B, GUCY2D, SELENOV, RPL23AP72, CNPY1, TOB2P1, FOXJ1, AC022153.1, SYNPR, EIF1P6, AC114812.9, DNAJB1, UBE2D1, C16orf46, COX7A2P1, RPL3P6,
RGS7BP, GEMIN8P4, MANSC4, OR6K1P, CD8B2, RP11-544A12.5, C1QL2, DPPA2P2, CLIC6, ZNF396, RP11-503I22.2, PIANP, MISO1, LRRC9, DNASE2B, CFAP141, PRSS45P, RP11-744K17.8, FABP2, RP11-460N20.4, AC005822.1, AC079807.3, CFAP276, CIMIP2B, ODF4,
GSTA3, CFAP100, RALYL, CBLIF, FRZB, ZNF833P, KARS1P3, PCDHA1, GARIN1B, TAS2R18P, AKAP14, ARSF, GFRA1, SPAG6, ALDH7A1P1, RP11-369J21.13, CPLX4, TAS2R64P, DNAAF6, ITM2A, ZIM2, CFAP96, TEX14, OR7A5, AC107081.1
